Organism: Mus musculus
Source: Enrichr library TargetScan microRNA 2017
Set type: predicted targets of a microRNA
Resource: http://www.targetscan.org/

Genes (246):
Snap29 Stc2 Mib1 Fam98a Mllt6 Dennd4a Slc39a7 Pigh Als2 D630045J12Rik Creb5 Lynx1 Tbx5 Hipk1 Fndc3a Glb1l3 Ublcp1 Lrrc8b Kif1a Atp2a2 Sys1 Gucy2c Tgfbr3 Cdon Ldb2
Vapb Ccdc112 Chuk Gcnt1 Gal3st4 Atp7b Kmt5a Arl6ip1 Kcna3 Pgap1 Marveld1 Sema4f Cd300lg Rflnb Dlx1 Aff1 Airim Zbtb6 Ltbp2 Cyria Sema3g Dennd1b Fam124b Card19 Enkur
Pcdh7 Bcl9l KRTAP4-3 Ubqln4 Tbc1d30 Arhgap17 Brwd3 Ankrd54 Pak1 Kras C1qtnf6 Zc3h12c Tshz2 Kri1 Trim9 Stn1 Nr3c2 Gxylt1 Ptgr2 Gna13 Tfap2b Mycbp2 Rps6kb1 Chrna2 Ccdc141
Ebf1 Alpk1 Luzp1 Txnl4a Ganab Vps33b Slc16a7 Ccdc127 Tnfaip1 Gcsam Bmp2 Gpr180 Dnajc11 Cnbp Slc30a3 Tbl1xr1 Cdk19 Cnnm1 Cpm Samd12 Glrx3 Fam199x Mkln1 Arhgef2 Lacc1
Phf21a Rab2b Ctso Epha1 Tfcp2l1 C4ORF46 Iqub Reep3 Il6 C21ORF91 Plekha8 Ankrd46 C11ORF52 Smg1 Pank1 Rcc2 Zc3hav1 Ubl3 Stx8 Vdr Runx1t1 Cachd1 Ppargc1b Slc5a12 Syne3
Uggt1 Frs2 Aicda Nid2 Nxph4 ZNF471 Mier3 Gabarap Arfgef2 Kif5a Stard3 Kctd16 Sart3 Aak1 Bnip3l Sdc2 Klhl18 Tshz3 Nrip1 Adamts17 Fgd3 Lancl1 Ube2k Tsc22d1 Rprd2
Capn13 Ggt5 Arhgef26 Nsd1 Cap2 Ninj2 Dhtkd1 Slc16a6 Ccm2l Rap1gap2 Serpinb9 Mb21d2 Tmprss3 Pgm2l1 Abhd12b MARC2 Prdm10 Galr1 Gabbr2 Ca9 Papolg Erbb3 Stxbp5l Arhgap32 Mpeg1
Slc7a11 Gng2 Pdp2 Pafah1b1 Sh3bp2 Ildr2 Tnfrsf21 Guf1 Ankrd53 Ankub1 Nlrc5 Fgf1 Suds3 Ston1 Lman1 Sarm1 Tmem132d Tslp Nedd4l Snap91 Trim33 Slc30a7 Septin5 Dld Zbtb32
Kdsr Prkag2 Fam13a Txndc16 Elovl2 Epha6 Mpl Prr14l Tob1 Oard1 Dkk1 Kmt2a Filip1 Dnajc24 Smyd1 Srxn1 Spry3 Gnrhr Arid1b Nhlh1 Dhx33 Fgfbp3 Arhgap5 Ric8b Proser2
Egfr Setbp1 Mcts1 Tmem200b Pdgfc Stc1 Tmem215 Prkag1 C2cd2 Mark3 Elf1 Gipc3 Fnip2 Tmem217 Gabrb2 Fem1c Nt5dc1 Entpd1 Ankfy1 KIAA1211 Ern1

Set: mmu-miR-376a
